Organism: Homo sapiens
Source: Harmonizome dataset CCLE Cell Line Gene Expression Profiles
Set type: cell line
Association: gene-cell line associations by differential expression of gene across cell lines
Measurement: gene expression by microarray

High expression (444):
CLDN5, SLC6A13, IRGM, RPGR, ITGAD, TRAV23DV6, TRDC, CSNK1G1, SELL, LOC100288637, C1QTNF4, SACM1L, TTC28, ZMYM6, E2F8, NUCB2, PRKCQ, TSPAN7, ZNF660, AMPD3, CMA1, IL18RAP, TRAJ41, TREH, SMIM24,
MDN1, IGLL1, ZNRF1, PTEN, HOXA6, HESX1, RAP1GAP2, MYLK2, SMARCAL1, ZNF93, C9orf43, GZMA, OGN, NRXN2, BHLHE23, DCLRE1A, PCYT1B, GLP1R, BCORL1, ABRACL, LAMP5, PRPF38A, SCYL3, BPESC1, RNF168,
ADAMTS10, GLYATL2, PTPRD, HEMGN, GRAP2, PTH2, CCDC136, POLR2A, BRPF1, CHST12, DNMT3B, LAIR2, HOXA11, CEP70, HOXA11-AS, COX8C, PSMB8, GCNT1, RNASEH2B, NYNRIN, LATS1, UBE2Q2, DCLRE1C, CD7, FAM110D,
PRDM16, SPNS3, FYB1, TSC22D3, IRX5, ERG, ZNF683, PRKCH, ZNF184, ARHGAP11A, NPAS4, PMCHL2, TRBC2, MAPK14, ITM2A, CD3E, GIMAP6, AURKC, PRR5L, HOXA7, HOXA10, SMYD2, ZNF709, PROCA1, EHMT2,
TSLIG3B, SHANK3, HHEX, KIAA0586, SUV39H2, MACROH2A1, KIAA0087, CYLC2, SLA2, IGF2BP2-AS1, TMOD4, LRRC70, CPXM1, WDPCP, LOC100506289, F9, FAM13B, ELF1, GNA15, CARMIL2, CSF1, R3HCC1, MYH3, IFNA10, C21orf91,
COL2A1, JARID2, NUP214, SVOPL, CABIN1, BAHCC1, CCDC158, INTS6L, CD3D, SLC43A2, GIMAP7, GIMAP1, GFI1B, ZNF295-AS1, PGK2, CENPC, ACCS, GRK3, ZNF793, SMG6, TOX, SH2D1A, SPINK2, ZNF625, NCR3,
FAM124B, NRROS, MATCAP1, HOXA5, ITGA4, IFITM2, AMD1, EMID1, LINC00290, CD3G, SLC25A53, ZNF44, GCSAML, PTPRC, SLC16A10, CRNDE, USP38, CD96, ABCD4, LINC00427, SEPTIN1, DCAF5, CASP7, CTSW, HAUS2,
TENT5A, MSH3, FAIM, APPL1, NR2C2, CDK6, IL18R1, KCNAB2, SRBD1, NDST3, BTN1A1, PIK3C3, PRKRA, IRX3, HENMT1, FGD3, TXK, PTGDR, TRAT1, UMODL1, TESPA1, TRAF5, TAOK3, TSC22D1-AS1, CLEC4M,
LINC00028, LOC100507562, RCBTB2, OBI1, CD244, H4C7, ICAM3, ATG4B, DSCC1, STARD9, GRIN3B, TMEM217, KAT6B, KNL1, SLA, CTSG, CAT, ZNF134, GTF3A, DKFZp451B082, ZNF789, SPMIP10, PTGDR2, HPGDS, IGFBP2,
LOC90834, TFRC, CRBN, SMARCE1, ASPRV1, CPAP, NFATC3, NTNG2, HOXB-AS3, GPR146, TOP2A, LOC283038, MAPDA, SCAI, ZXDC, NBAS, RHEX, CD6, MED12L, TRAV22, CAPZB, CCDC15, DRAXIN, ITPK1-AS1, SRSF7,
VPS13B, USP43, CCDC7, ATF1, VWF, CXorf65, PDPR, CD1A, CRYBB2P1, ABHD17B, UBE3D, PELI2, IL26, SLC12A6, ZC3H13, ZNF541, CREB1, DBIL5P2, LOC643733, TSPYL3, DGKE, INCENP, IGHV3-23, BRME1, TTF1,
AGAP2, KDM5A, MYO9A, PDE6G, TRAC, TNFSF4, ZAP70, RGL4, SELP, FAM117A, BUB1, PKDREJ, CCDC150, IL2RG, VPREB1, PDE7A, SON, SF3B1, B3GNT2, FSCN2, GTF3C3, VCF1, VAV1, SRSF11, MED12,
CD93, STK33, ZNF22-AS1, WDSUB1, LOC100507600, USP10, WT1, PAIP2, ADGRE2, SBF1, LIMS1, PECAM1, FXN, KRT1, CPB2, PADI4, TIA1, CD247, HDAC2, CCDC18, RPS6KA5, PDE3B, BMP2K, RPA1, PARVG,
APBA2, GP5, ZFP14, HDAC8, LOC100505797, FLT1, RNF4, TAAR1, GDF10, MTMR10, CNOT2, CENPW, LOC100506286, TFAP2E, TEPSIN, PRF1, SMIM3, ZNF682, IFNAR2, RAPGEF2, EOMES, MGA, ZNF767P, HCG4B, LOC646214,
ARPC5, LCP2, DOCK8, ANXA2R, ITK, XXYLT1, NCKAP1L, STIL, XRCC2, CDKN2AIP, ZNF430, HOXA13, CDADC1, GABPB1, PGM2, RYBP, SLC44A1, ITLN1, ZNF77, FANCD2, PDZD8, NXF1, FAM30A, CASC15, FIG4,
RBBP6, LOC100505501, CELF2, MYOM2, RAP1GDS1, SIT1, SEC31B, FBXL19, SETMAR, ZNF22, SLC37A1, IL22, PPM1B, NISCH, ZBTB8A, ZNF92, CEP63, GUSBP11, SEMA4D, ADGRF3, ILDR2, CTR9, ARHGAP9, LPAR6, GPA33,
PLEKHA8P1, TMEM212, ATXN3, CEP85L, ACAP1, THEMIS, XK, SEPTIN6, SAP18, IKZF2, TRPM1, GNL1, STAC3, TPR, DCLK3, MVB12B, HNRNPH3, FAM9A, RETN, BOD1L1, FAM186B, MCTP2, SNAPC3, PAX2, NSUN6,
SMC5, RGS12, CCDC171, LRTM3, QTGAL, PKD2L2, CLEC2B, PRPS1L1, PACC1, PI4KA, PIKFYVE, ING2, ZNF827, ZCCHC18, H4C13, B3GLCT, FIP1L1, CTCF, CDAN1

Low expression (377):
STUB1, EZH2, DYNLT1, MOCS3, PRPF40B, DDIAS, USP45, TTC14, TSR3, CORO1B, GGA2, DESI1, SLC25A4, KCTD5, SPOPL, ST7, URB1-DT, CENPB, TFDP1, LGALSL, DNAJA3, PRCP, MLST8, BBS7, CCNC,
MAPK12, ABCB10, STX7, UQCC4, HAPSTR1, GPAA1, TLCD1, FAF2, SNAPIN, CBY1, CYB5R1, FAM3A, EGLN1, ASNS, ATXN8OS, PYY, PTH1R, CTSL, DOLK, APH1A, SUOX, NEURL2, PRDM6, TMEM179B, LOC389332,
FIGN, CHAC1, GPR107, ZNF524, SAMHD1, DTD1, TET2, LOC286059, ARHGEF12, DHX32, EPN2, CLCN3, TMEM141, ATP4B, MACIR, LYSET, MARCHF2, NTMT1, TMEM63B, NEFH, ABCF3, ESRRA, C19orf73, ABHD11, TRAP1,
CCDC50, ZNHIT2, SPATA2L, CANX, ATP11B, NSMF, RETREG3, NLGN2, CCDC102B, SGSH, CNFN, TAF12, LBX1, SOAT2, BPIFC, SMIM15, RTL8C, ATP6V0C, RAB24, CHMP2A, FAHD1, DELEC1, BMAL1, NXNL1, SAR1B,
JMJD4, FTCDNL1, DUSP8, SLC35B2, KIF3B, NDUFB10, RPL13, PMM2, RDH13, TOM1L1, ANKRD9, C11orf24, MAFG-AS1, ORMDL2, TMEM223, UQCRQ, CFAP276, POPDC1-AS1, SOCS6, BMPR1A, TMEM64, CPNE3, PELI3, PPP2CA, MRPL24,
PTPN18, GIP, PRAG1, TMPRSS11E, METTL25B, ALDH3A2, ZSCAN9, LINC01023, PRKAG1, RHBDF1, TSSK2, FGF4, GREB1L, MFAP3, B4GALT7, INPP5J, MSRB1, GPT2, RDH10, SRGAP1, GAS2L3, CBLN4, NUDT16, TRAF7, ZNF280D,
ATPAF1, DCAF12L1, CHCHD5, GSC, MORN2, COQ3, NDUFB1, ZNF473CR, MYC, CIMAP1D, SPRYD4, APP, SMUG1, COX5B, SACK1H, HIGD2A, COQ5, RACK1, PSMB5, SSU72, USP53, NAXE, UTF1, CLCC1, ANXA5,
CLVS2, SPATA31H1, PIGO, TSPAN9, SFT2D3, HIP1, SKP1, NUMBL, GALNT11, LOC100507560, SCN1B, SPIN3, C6orf120, SPSB2, SLC35E4, TBC1D12, SNX9, ANKRD19P, DENND1A, RAMP3, C5orf15, TAF7, ECPAS, SYCE3, SLC25A6,
TMEM186, PSAT1, ARL2, NAT9, AVPR2, SOWAHC, ELOB, NT5DC2, EMD, PIGQ, POLR1G, PALM3, ASB6, UGGT2, IQCE, RIPK2, MED7, ADAM9, USP29, PRELID1, NPRL3, SHISA8, ATP1B2, EMC10, KLF3,
CSNK1G3, FAM120AOS, COPS6, TMEM208, METTL1, FCHO2, PFDN6, CMTM4, DAG1, CAMLG, SPATS2L, HOXB1, TAF10, KIF26B, FUT6, MAP3K20, BBS12, NPR1, TMED7, SMPDL3A, IL17RD, TJP1, MRAP2, SLC39A7, NOP16,
ST7-AS1, BLOC1S4, TTC12, GSPT1, SEL1L3, ZNF268, CCDC89, LMNA, CNTNAP4, TRAPPC2L, IGLV4-3, MAS1, SLC35F2, PREB, BPIFA2, MICOS13, IFT38, SETD6, FLYWCH1, WDR35, YIF1A, FIS1, KIAA1671, SCAMP5, COMMD10,
CLOCK, TMEM250, BCAR1, MRPL49, ATG9A, CREBL2, PTGES2, CHRD, CASP5, BCKDK, CPEB4, SATB2, ADCY9, HUS1, TUFT1, SNAI1, NEK11, BNIP1, B4GALT2, PLPP7, PYCR3, DAD1, SYNM, OASL, FLYWCH2,
FAM185A, PDE4A, FLJ31104, ZNF837, MRPS12, MYO1C, NOTCH3, PTK2, GJB5, LOC729173, BFAR, KIF21A, KDELR2, UNC80, COG4, ALG14, NRBP2, SDHAF3, TIMM8B, MBTPS2, PPP1R26, GGCX, SRXN1, PGP, NAALAD2,
DTX1, PON2, PHPT1, THEM4, SPR, CFAP68, SNX25, PRR30, APRT, CSPG5, IGSF3, CDR2L, DDX41, NEK6, URB1, CITED4, MRPL55, CTSV, ZNF354C, SLC35F6, TNFAIP1, SPG7, TMED9, LMLN, EGR1,
LOC100128164, PEX11A, RWDD2B, ANTKMT, IL23R, ARFIP2, ICOSLG, ARHGEF11, ZFYVE28, TOMM7, SYT2, METTL23, LOC100506082, FOXC1, COL23A1, HMGA1P4, RBMY3AP, SPNS1, PDGFC, GBX2, FAM13C, RHBDD3, PTPRU, HAX1, NFS1,
SYP, KHDC1

Gene list: LOUCY
disease: T lymphocyte; acute lympho- blastic leukemia; t(16;20) translocation (Cell Line Ontology, CLO_0007375)
